# 23S rRNA (adenine(1618)-N(6))-methyltransferase activity

Organism: Pseudomonas aeruginosa PAO1
Source: Gene Ontology annotations
Aspect: molecular function
Evidence codes: IBA biological aspect of ancestor; IEA electronic annotation

Catalysis of the reaction: S-adenosyl-L-methionine + adenine(1618) in 23S rRNA = S-adenosyl-L-homocysteine + rRNA containing N(6)-methyladenine(1618) in 23S rRNA.

Genes annotated directly (1):
- PA3840 (SAM-dependent methyltransferase): enables, IEA; IBA

Identifier: GO:0052907
Parent terms: is a rRNA (adenine-N6-)-methyltransferase activity
